Phenotype: Knee dislocation
Species: Homo sapiens
Database: Human Phenotype Ontology gene annotations
Identifier: HP:0004976
Synonyms: Dislocations of the knees; Knee dislocations
Parent terms: is a Lower extremity joint dislocation; is a Abnormal knee physiology
Child terms with annotated genes: Congenital knee dislocation (3)

Genes with this phenotype in their diseases (14):
- AEBP1 (AE binding protein 1): Ehlers-Danlos syndrome, classic-like, 2 (OMIM:618000, 1/1); Classical-like Ehlers-Danlos syndrome type 2 (ORPHA:536532, frequent)
- B3GAT3 (beta-1,3-glucuronyltransferase 3): Larsen-like syndrome, B3GAT3 type (OMIM:245600)
- BPNT2 (3'(2'), 5'-bisphosphate nucleotidase 2): chondrodysplasia with joint dislocations, gPAPP type (OMIM:614078, 5/8)
- CHST3 (carbohydrate sulfotransferase 3): Larsen-like syndrome, B3GAT3 type (OMIM:245600); spondyloepiphyseal dysplasia with congenital joint dislocations (OMIM:143095, 6/6)
- DONSON (DNA replication fork stabilization factor DONSON): Meier-Gorlin syndrome 10 (OMIM:621528, 2/2)
- EXOC6B (exocyst complex component 6B): spondyloepimetaphyseal dysplasia with joint laxity, type 3 (OMIM:618395, 2/2)
- FLNB (filamin B): Atelosteogenesis type III (ORPHA:56305, frequent); Larsen syndrome (OMIM:150250, 16/20); atelosteogenesis type III (OMIM:108721); 1 more
- HNRNPH1 (heterogeneous nuclear ribonucleoprotein H1): neurodevelopmental disorder with craniofacial dysmorphism and skeletal defects (OMIM:620083, 1/1)
- IFT56 (intraflagellar transport 56): biliary, renal, neurologic, and skeletal syndrome (OMIM:619534, 1/1)
- RYR1 (ryanodine receptor 1): Moderate multiminicore disease with hand involvement (ORPHA:178145, occasional)
- SLC10A7 (solute carrier family 10 member 7): short stature, amelogenesis imperfecta, and skeletal dysplasia with scoliosis (OMIM:618363)
- SLC35A3 (solute carrier family 35 member A3): autism spectrum disorder - epilepsy - arthrogryposis syndrome (OMIM:615553, 8/8); Autism spectrum disorder-epilepsy-arthrogryposis syndrome (ORPHA:370943, frequent)
- SLC35B2 (solute carrier family 35 member B2): leukodystrophy, hypomyelinating, 26, with chondrodysplasia (OMIM:620269, 1/2)
- XYLT1 (xylosyltransferase 1): Desbuquois dysplasia 2 (OMIM:615777, 6/7)

Further genes annotated to more specific terms (2):
- SYNE1 (spectrin repeat containing nuclear envelope protein 1)
- COL1A1 (collagen type I alpha 1 chain)
